GO term: Cul4A-RING E3 ubiquitin ligase complex
Species: Xenopus laevis
Database: Gene Ontology annotations
Description: A ubiquitin ligase complex in which a cullin from the Cul4A subfamily and a RING domain protein form the catalytic core; substrate specificity is conferred by an adaptor protein.
Identifier: GO:0031464
Synonyms: CDL4 complex; CRL4 complex; cullin-RING ligase 4A; DCX complex
Parent terms: is a Cul4-RING E3 ubiquitin ligase complex
Aspect: cellular component
Evidence codes: IEA electronic annotation; ISS sequence or structural similarity

Genes annotated directly: part of, IEA (7):
cul4a.L, cul4a.S, cul4b.S, ddb2.L, rbx1.L, rbx1.S, trpc4ap.L

Genes annotated directly: part of, ISS (4):
- arih1.L (ariadne RBR E3 ubiquitin protein ligase 1 L homeolog)
- ddb1.S (damage-specific DNA binding protein 1 S homeolog)
- dtl.L (denticleless E3 ubiquitin protein ligase homolog L homeolog)
- dtl.S (denticleless E3 ubiquitin protein ligase homolog S homeolog)
